GO term: heart induction
Species: Mus musculus
Database: Gene Ontology annotations
Description: The close range interaction between mesoderm and endoderm or ectoderm that causes cells to change their fates and specify the development of the heart.
Identifier: GO:0003129
Parent terms: is a organ induction; is a regulation of heart morphogenesis
Regulates: positively regulates heart field specification
Aspect: biological process
Evidence codes: IDA direct assay; IEA electronic annotation; IMP mutant phenotype; ISO sequence orthology; ISS sequence or structural similarity; TAS traceable author statement

Genes annotated directly (8):
- Bmp2 (bone morphogenetic protein 2): involved in, IEA; ISO
- Bmp4 (bone morphogenetic protein 4): involved in, ISS; IEA; ISO
- Dkk1 (dickkopf WNT signaling pathway inhibitor 1): involved in, IDA PMID:18297060
- Gata5 (GATA binding protein 5): involved in, IMP PMID:21633169
- Mesp1 (mesoderm posterior 1): involved in, IDA PMID:18297060; IDA PMID:18593560
- Rbpj (recombination signal binding protein for immunoglobulin kappa J region): involved in, TAS PMID:15466160
- Robo1 (roundabout guidance receptor 1): involved in, IDA (occurs in outflow tract) PMID:25691540; IEA
- Robo2 (roundabout guidance receptor 2): involved in, IDA (occurs in outflow tract) PMID:25691540; IEA
